substrate-dependent cell migration, cell extension
Gallus gallus, Gene Ontology annotations

The formation of a cell surface protrusion, such as a lamellipodium or filopodium, at the leading edge of a migrating cell.

Identifier: GO:0006930
Synonyms: substrate-bound cell migration, cell extension
Parent terms: is a plasma membrane bounded cell projection assembly; part of substrate-dependent cell migration
Aspect: biological process
Evidence codes: IEA electronic annotation; ISS sequence or structural similarity

Genes annotated directly (2):
- P2RY12 (purinergic receptor P2Y12): involved in, IEA
- NTN1 (netrin 1): involved in, ISS
